# T cell, Esophagus, Esophageal Squamous Cell Carcinoma

Organism: Homo sapiens
Source: CellMarker 2.0
Tissue: Esophagus
Condition: Esophageal Squamous Cell Carcinoma

Marker genes (4):
- CD3D (CD3 delta subunit of T-cell receptor complex): experiment (PMID 34192657, 34489433)
- CD3E (CD3 epsilon subunit of T-cell receptor complex): experiment (PMID 34192657, 34489433)
- CD3G (CD3 gamma subunit of T-cell receptor complex): experiment (PMID 34489433)
- CD2 (CD2 molecule): experiment (PMID 34489433)

Cell Ontology: CL:0000084
Papers: Dissecting the single-cell transcriptome network underlying esophagus non-malignant tissues and esophageal squamous cell carcinoma. EBioMedicine 2021 (PMID 34192657) | Dissecting esophageal squamous-cell carcinoma ecosystem by single-cell transcriptomic analysis. Nature communications 2021 (PMID 34489433)
